GOBP_MACROPHAGE_INFLAMMATORY_PROTEIN_1_ALPHA_PRODUCTION
Mus musculus, MSigDB 2026.2.Mm, GO biological process

macrophage inflammatory protein-1 alpha production

Exact source: GO:0071608

Members (7):
Arg2, Sirpa, Mcoln2, Trem2, Trpv4, Mefv, Camp
